Organism: Saccharomyces cerevisiae S288C
Source: Alliance of Genome Resources disease annotations
Evidence codes: IEA electronic annotation

Associated genes (1):
- MPH1 (3'-5' DNA helicase): implicated via orthology, IEA based on IFIH1 (Hsa)

Disease: immunodeficiency 95
A primary immunodeficiency disease that is characterized by the onset of recurrent and severe viral respiratory infections in infancy or early childhood and that has material basis in homozygous loss-of-function mutation in the IFIH1 gene on chromosome 2q24.
Identifier: DOID:0061065
Synonyms: IMD95
Parent terms: is a autosomal recessive disease; is a primary immunodeficiency disease
